Gene list: main axon (GO:0044304)
Species: Danio rerio
Database: FishEnrichr library GO Cellular Component 2018
Set type: genes annotated to a Gene Ontology cellular component

Genes (11):
- kcna1b (potassium voltage-gated channel subfamily A member 1b)
- nav1b (neuron navigator 1b)
- ank1b (ankyrin 1, erythrocytic b)
- ankrd9 (ankyrin repeat domain 9)
- zgc:112001 (zgc:112001)
- kcnq2a (potassium voltage-gated channel subfamily Q member 2a)
- sptan1 (spectrin alpha, non-erythrocytic 1)
- kcna2b (potassium voltage-gated channel subfamily A member 2b)
- LOC100537815 (potassium voltage-gated channel subfamily A member 2)
- mbpa (myelin basic protein a)
- sirt2 (sirtuin 2 (silent mating type information regulation 2, homolog) 2 (S. cerevisiae))
